Alveolar soft part sarcoma
Homo sapiens, Enrichr library Rare Diseases GeneRIF Gene Lists

Set type: genes associated with a disease
Resource: https://www.ncbi.nlm.nih.gov/gene/about-generif

Genes (30):
PPP2CA FOXO1 MLH1 EZH2 MET TFE3 TERT STAT6 COG8 ASS1 FUS CDKN1A CTAG1B SIRT1 ASPSCR1 CXADR FBXO32 CTSK TMED6 CD274 MSH2 PDPN XPO1 ANO1 MTOR
ALK MUC4 PAX3 SET PAX7
